Organism: Homo sapiens
Source: Enrichr library Rummagene signatures
Set type: gene sets mined from supplementary tables of open-access papers
Resource: https://rummagene.com/

Labelled down (12):
- CTNNB1 (catenin beta 1)
- ERG (ETS transcription factor ERG)
- HNF1A (HNF1 homeobox A)
- KMT2D (lysine methyltransferase 2D)
- MED1 (mediator complex subunit 1)
- NCOA2 (nuclear receptor coactivator 2)
- NFKBIA (NFKB inhibitor alpha)
- SIRT1 (sirtuin 1)
- SMAD4 (SMAD family member 4)
- SP1 (Sp1 transcription factor)
- TCF7L2 (transcription factor 7 like 2)
- TP73 (tumor protein p73)

Gene set: PMC7884048-ACEL-20-e13302-s008.xlsx-TableS2d - TF DOWN-Supplementary Table 2D Upstream Regulator Transcription Factor Analysis Of Downregulated DEGs
Study: PMC7884048
